Organism: Homo sapiens
Source: Harmonizome dataset DISEASES Text-mining Gene-Disease Association Evidence Scores 2025
Set type: disease
Association: gene-disease associations from automated text-mining of biomedical literature
Measurement: association by text-mining

Genes (72):
UBA1 TNFRSF10A CRP PRTN3 TNF COMP IL6 MATN1 MPO ACAN IL1B CCDC61 UBA7 IL1A IFNG CD4 HLA-DRB1 CXCL8 MMP3 DCBLD2 COL2A1 HLA-DQA1 IL2 HLA-B IL17A
TREM1 CD8A BMP2 TGFB1 IL10 CSF3 PCP2 ACE RNF207 PRKCD HLA-DQB1 MEFV ALB DNMT3A TNFAIP3 CD34 CD68 TNFRSF21 PRR4 CCL2 CD19 IFNA1 MYH15 ENO1 JAK1
IL6R IL4 GPT PTH ADAMTS3 CCL4 CTLA4 SOX9 HLA-DPB1 IL1RN MMP13 IL18 ARHGAP15 UBXN1 NLRP3 MMP1 SRSF6 NOD2 SHC4 BMP7 ADAMTS4 GDF5

Set: Chondromalacia
